Organism: Mus musculus
Source: Enrichr library ESCAPE (part 3 of 3)
Set type: gene sets from embryonic stem cell studies: binding targets, perturbation responses, interactions and screen hits
Resource: http://www.maayanlab.net/ESCAPE/

Down-regulated or lower, continued:
Ebf1, Ebi3, Ebna1bp2, Ece2, Echdc1, Ecsit, Eda2r, Eddm13, Edn2, Eed, Eef1a2, Eef1akmt1, Eef1b2, Efcab3, Efcab7, Efcab9, Efhb, Efhc2, Efhd1, Efs, EG624886, EG628561, EG630882, EG639418, EG640081,
EG665101, EG666591, EG666692, EG666699, EG667179, EG667489, EG668730, Egr4, Ehbp1l1, Ei24, Eif1a, Eif1ad15, Eif2s1, Eif2s3x, Eif4ebp1, Elac2, Elavl2, Elavl3, Elavl4, Elovl2, Elp2, Emilin3, Eml4, En2, Enah,
Enc1, Eno1b, Eno3, Enox1, Enpp3, Epas1, Hlf, Epb41l4a, Epb41l4aos, Epdr1, Epgn, Epha1, Epha2, Ephx1, Ephx2, Epm2a, Epop, Epor, Eppk1, Eprn, Eps8, Epo, Eras, Ercc8, Ergic1, Erv3,
Esam, Esco2, Esp1, Esp6, Esrp1, Esrrb, Etl4, Etohi7, Etv1, Etv4, Etv5, Eva1b, Evc, Evc2, Exoc3l, Exosc1, Exosc4, Exosc5, Exosc7, Exosc9, Ext1, Extl1, Eya1, F10, F2r,
F2rl1, F830104G03Rik, Faap100, Faap24, Fahd1, Faim, Fam110a, Fam110d, Fam131c, Fam169a, Fam181a, Fam184b, Fam185a, Fam217b, Fam222b, Fam228b, Fam240a, Fam25a, Fam3d, Fam72a, Fam78a, Fam90a1b, Fam98b, Fan1, Fancd2,
Fancd2os, Fancf, Far2, Fas, Fasn, Fastkd1, Fastkd2, Fastkd5, Fblim1, Fbll1, Fbln1, Fbp1, Fbxl6, Fbxo17, Fbxo22, Fbxo24, Fbxo44, Fbxw10, Fbxw16, Fcgr2b, Fcgrt, Fcnb, Fem1a, Fetub, Fgd2, Fgf1,
Fgf10, Fgf15, Fgf17, Fgf18, Fgf20, Fgf3, Fgf4, Fgf5, Fgf8, Fgfr3, Fgg, Fggy, Fhit, Fhl1, Fhl4, Fhod3, Fig4, Figla, Fitm2, Fiz1, Fjx1, Fkbp10, Fkbp11, Fkbp4, Fn1,
Fnd3c2, Fndc10, Fndc3c1, Fndc7, Foxa1, Foxc2, Foxd3, Foxd4, Foxk1, Foxl1, Foxn2, Foxn4, Foxp1, Foxp4, Foxred1, Frg2f8, Frmd4a, Frmd7, Frrs1, Fsaf1, Fscn1, Fstl5, Fthl17e, Fthl17f, Ftsj3,
Fut9, Fv1, Fxyd7, Fzd5, Fzd8, Fzd9, G2e3, G430095P16Rik, G630064G18Rik, G6pd2, Gabra1, Gabra4, Gabrb3, Gabrp, Gabrr1, Gad1, Gadd45a, Gadd45g, Azin2, Galnt6, Galnt9, Gap43, Gapdhs, Garem2, Gart,
Gas6, Gask1b, Gatb, Gbp2, Gbp2b, Gbp3, Gbx1, Gbx2, Gcm2, Gdap1l1, GDAP4, Gdf1, Gdf3, Gdnf, Gdpd2, Gemin4, Gemin5, Gemin6, Get1, Gfm2, Gfod1, Gfpt2, Gfra1, Ggnbp1, Ggt5,
Gid4, Gid8, Gins2, Gipr, Gja1, Gjb1, Gldc, Gli1, Gli2, Glod5, Glrx3, Glul, Glyctk, Gm10010, Gm11346, Gm12866, Gm13016, Gm1322, Gm13271, Gm14403, Gm15328, Gm15850, GM1646, Gm16478, Gm16853,
Gm20556, Gm20560, Gm2093, GM257, Gm266, GM3120, Gm38407, Gm4013, Gm4567, Gm4856, Gm4862, Gm4890, Gm4924, Gm5084, Gm5086, Gm5124, Gm5134, Gm5142, Gm525, Gm52599, Gm5468, Gm5501, Gm5576, Gm5617, Gm5619,
Gm5622, Gm5820, Gm5891, Gm6117, Gm614, GM6396, Gm6480, Gm6658, Gm6754, Gm6985, Gm7160, Gm7247, GM7844, Gm7898, Gm7929, Gm8016, GM803, GM8076, Gm8164, Gm8229, Gm867, Gm9124, Gm9372, Gm9725, Gm9776,
Gm9796, Gm9839, Gm9895, Gm9918, Gm9949, Gmpr, Gna14, Gna15, Gnat2, Gng2, Gng3, Gng8, Gngt2, Gnl3, Gnpnat1, Got1l1, Gpa33, Gpatch4, Gpha2, Gpm6a, Gpn1, Gpr135, Gpr171, Gpr45, Gpr83,
Gprin1, Gprin2, Gpsm3, Gpx6, Grb14, Grb7, Grhl2, Grin2c, Grin2d, Grk6, Grm6, Grtp1, Grwd1, Gsap, Gsdma, Gsdma2, Gsdmd, Gsg1, Gsta3, Gstt2, Gtf2a1l, Gtf3c4, Gtpbp10, Gtpbp3, Gtpbp4,
Gtsf1, Gtsf1l, Guca2b, H2-Aa, H2-D1, H2-DMb1, H2-M2, H2-M5, H2bc22, H60a, H6pd, Hal, Hamp2, Hars2, Has2, Haus2, Haus6, Hck, Hcn2, Hcst, Hdhd5, Heatr1, Hecw1, Helb, Hells,
Herc6, Hes1, Hes2, Hes6, Hexb, Hey2, Hgh1, Hhex, Hikeshi, Hipk4, Hirip3, Hjv, Hk1os, Hlcs, Hmces, Hmcn2, Hmga1b, Hmgb1-rs17, Hnrnpul2, Hook2, Hopx, Hormad1, Hormad2, Hoxb1, Hoxb13,
Hoxb2, Hpdl, Hpn, Hrc, Hrh3, Hrmt1l2-rs, Hrnr, Hrtfm1, Hsd11b2, Hsd17b12, Hsd17b14, Hsd17b3, Hsf2bp, Hspbap1, Hspd1-ps3, Hspe1, Htr1b, Htr3a, Hunk, Hus1, Hus1b, Hycc2, Hydin, I830134H01Rik, Icam2,
Id1, Id4, Ier2, Ier5l, Ifi47, Ifit1, Ifit2, Ifitm3, Ifitm5, Ifld5, Ifrd2, Ift52, Ift54, Ift70a1, Ift70b, Igdcc4, Igf2bp1, Igf2bp2, Igfals, Igfbp2, Igk-V8, Igkc, Igkv4-57, Igkv4-57-1, Igkv4-61,
Igkv4-63, Igkv4-69, Igkv4-77, Igkv4-90, Iglv1, Igsf10, Igsf11, Igsf21, Igsf9, Il10, Il12rb1, Il15ra, Il17b, Il22b, Il24, Il25, Il27ra, Il31, Il34, Il6st, Ina, Inava, Inhbb, Inhbe, Ino80,
Ino80e, Inpp4b, Insc, Insm1, Ipmk, Ipo13, Iqcc, Iqcf1, Iqcf3, Iqcf5, Iqcg, Irag1, Irag2, Irak3, Irf2bpl, Irgm1, Irx6, Islr2, Isy1, Isyna1, Itga3, Itga6, Itga9, Itgal, Itgb7,
Itgbl1, Itih1, Itpka, Itpr3, Itpr3os, Izumo2, Jade2, Jag1, Jak3, Jakmip1, Jakmip2, Jam2, Jarid2, Jph4, Junb, Jup, Kank2, Kank3, Kank4os, Kat2a, Kat2b, Kbtbd8, Kcne2, Kcnf1, Kcnh1,
Kcnh2, Kcnh6, Kcnh8, Kcnip2, Kcnj10, Kcnj15, Kcnj3, Kcnj9, Kcnk1, Kcnk4, Kcnk5, Kcnn1, Kcnn2, Kcnq1ot1, Kcnq2, Kcns2, Kcnt2, Kctd8, Kdm2b, Kdm4c, Kdm5b, Kdm7a, Khdc3, Kif13b, Kif26a,
Kif5a, Kif6, Kif7, Kirrel2, Kis2, Kit, Klf13, Klf15, Klf2, Klhl13, Klhl21, Klhl7, Klhl9, Klk13, Klk1b1, Klk1b21, Klk1b26, Klk1b5, Klk1b8, Klk8, Kmo, Kndc1, Kng1, Kng2, Knop1,
Krabd5, Kremen2, Krr1, Krt12, Krt14, Krt16, Krt17, Krt42, Krt71, Krt79, Krt86, Krt88, Krtap19-3, Krtap21-1, Krtap31-1, Krtap5-1, Krtap6-1, Krtap6-5, Krtdap, Kti12, Kyat3, L1td1, L2hgdh, L3hypdh, L3mbtl2,
Lad1, Lalba, Lama3, Lamp3, Lamtor2, Lancl2, Laptm5, Large2, Larp4, Las1l, Lcat, Lctl, Ldb1, Ldb2, Ldb3, Ldha, Ldlrad4, Lef1, Lekr1, Lep, Lexis1, Lgals12, Lgals7, Lgals9, Lgr6,
Lhfpl5, Lhx5, Lifr, Lim2, Tgs1, Liph, Litaf, Lix1, Lkaaear1, Llph, Lnx2, LOC100038746, LOC100040223, LOC100044193, LOC105246914, LOC236220, LOC330599, LOC381967, LOC432488, LOC432562, LOC432596, LOC432875, LOC433390, LOC434335, LOC545174,
LOC545904, LOC546296, LOC625360, LOC628205, LOC631151, LOC665678, LOC666849, LOC675962, LOC675992, LOC677341, LOC73899, Loxl3, Lpar4, Lratd1, Lrch1, Lrch4, Lrrn4, Lrcol1, Lrfn3, Lrguk, Lrif1, Lrp4, Lrrc10, Lrrc14b, Lrrc2, Lrrc27,
Lrrc34, Lrriq1, Lrriq4, Lrrk2, Lrrn2, Lrtm2, Lsm7, Lst1, Ltb, Ltb4r1, Ltb4r2, Ltbp4, Luc7l, Ly6e, Ly6g5c, Ly6g6e, Ly6g6f, Ly75, Lyar, Lyl1, Lypd2, Lyplal1, Lyzl4, Fez1, Lzts2,
M6pr-ps, Macf1, Macrod1, Madcam1, Madd, Magea13, Mageb11, Magec2, Mageh1, Magel2, Maml2, Manba, Maoa, Map1a, Map2k3os, Map3k9, Map7, Map7d3, Mapk11, Mapk12, Mapk1ip1, Mapk4, Mapk6, Mapk8ip1, Mapk8ip2,
Mapkapk3, Mapt, Masp2, Mat2b, Matcap1, Matr3, Max, Mbl2, Mbtd1, Mcam, Mcc, Mcf2, Mcf2l, Mcpt-ps1, Mcrip2, Mcts2, Mdh1b, Mdn1, Mecr, Meg3, Megf11, Mei4, Meiob, Meioc, Meis2,
Meox1, Meox2, Mep1b, Mesp1, Metrn, Mettl1, Mettl13, Mettl16, Mettl2, Mettl24, Mettl4, Mettl5, Mettl8, Mex3a, Mfap2, Mfap5, Mfng, Mfrp, Mgat3, Mgat4e, Mgat5b, MGC118608, Mgme1, Mgmt, Midn,
Mif, Mif-ps9, Mindy1, Mindy4, Mir124a-1hg, Mir142hg, Mir17hg, Mir205hg, Mir670hg, Mirg, Mirt1, Mkrn1, Mkrn1-ps1, Mkx, Mlana, Mlh1, Mllt6, Atr, Mmachc, Mmp11, Mmp14, Mmp2, Mmp25, Mmrn2, Mobp,
Morc1, Morc2b, Morn3, Mphosph10, Mpp3, Mpped1, Mras, Mrc1, Mreg, Mri1, Mrm3, Mroh4, Mrpl12, Mrpl16, Mrpl19, Mrpl24, Mrpl34, Mrpl36, Mrpl50, Mrps17, Mrps5, Mrrf, Ms4a14, Ms4a18, Ms4a4b,
Ms4a4d, Ms4a6d, Ms4a7, Msantd3, Msh4, Msh6, Msl2, Msln, Msrb2, MSZF17, MSZF81, mt-Atp6, mt-Atp8, mt-Co2, mt-Co3, mt-Cytb, mt-Nd1, mt-Nd3, Mtcl1, Mtcl3, Mterf1a, Mterf1b, Mtg2, Mtmr9, Mtnap1,
Mtrf1, Mtrfr, Muc1, Muc19, Mucl3, Mup20, Mup4, Mup8, Myb, Mybbp1a, Mybpc2, Mybpc3, Mybphl, Mycn, Myh3, Myh7, Myl7, Mymk, Mymx, Myo10, Myo18a, Myo19, Myo1f, Myo1g, Myot,
Myoz3, Mypn, Myrf, Myrfl, Mysm1, Mzt1, N4bp3, Naa10, Naalad2, Nacc1, Nacc2, Nags, Naip3, Nanog, Naprt, Napsa, Nars2, Nat10, Nat8, Nat8f2, Nav1, Nav2, Ncam1, Ncbp2as2, Nceh1,
Ncoa3, Ncoa7, Ndc1, Ndor1, Ndrg2, Ndufaf4, Ndufb11b, Neb, Necab2, Nectin1, Nectin2, Nefh, Neil2, Nek1, Nek4, Neu2, Neurod1, Neurod5, Neurog3, Nfatc4, Nfkb1, Nfkbid, Nherf4, Nhp2, Niban2,
Nid1, Nid2, Nifk, Ninj2, Nip7, Nkain4, Nkx2-6, Nkx3-1, Nkx6-2, Nkx6-3, Nle1, Nlgn3, Nlrc4, Nlrp10, Nlrp4c, Nlrp6, Nlrp9b, Nlrp9c, Nme-ps1, Nme1, Nme4, Nmnat2, Noa1, Noc3l, Noc4l,
Nod2, Nodal, Myc, Arc, Nol6, Nol8, Nol9, Nolc1, Nomo1, Nop10, Nop2, Nop56, Nop58, Nos3, Notch3, Notch4, Notum, Nphs1, Nphs1os, Npl, Npm1, Npy4r, Nr0b1, Nr0b2, Nr1d1, Nr1d2,
Nr4a1, Nr5a2, Nradd, Nrbp2, Nrg4, Nrgn, Nrsn1, Nrtn, Nrxn1, Nsg2, Nsun2, Nsun3, Nsun5, Nt5c1a, Nthl1, Ntn1, Ntpcr, Nubp2, Nucleolin, Nudt19, Nudt6, Nufip1, Nufip2, Nup210, Nup42,
Nup43, Nutf2-ps1, Nvl, Nxf3, Nxph3, Nyx, Oas1c, Oas2, Obox6, Ocm, Odad3, Odad4, Odc1, Olfr242, Onecut1, Ooep, Oprl1, Or10al4, Or10d1, Or12d2, Or12k8, Or13a27, Or14a258, Or14a260, Or14j6,
Or1e1f, Or1e22, Id3, Or1p1, Or2ag2b, Or2l13, Or2t29, Or4c105, Or4c108, Or4c11b, Or4c120, Or51af1, Or51v14, Or52h2, Or52n4, Or52n5, Or52r1c, Or5ae1, Or5an6, Or5b21, Or5p76, Or6a2, Or6b13, Or6c215, Or6c216,
Or6c217, Or6c5c, Or8b101, Or8b3, Or8b35, Or8b38, Or8b40, Or8b57, Or8c8, Or8d4, Or8g2b, Or8g34, Or8k17, Or8s10, Or8s5, Orc2, Orc5, Osm, Otop1, Oxnad1, Oxr1, Oxsm, P2ry2, P2ry6, P3h4,
Pa2g4, Pabpc1, Pabpc1l, Pacrgl, Pacsin1, Padi2, Padi4, Pakap, Palb2, Pamr1, Pank1, Paqr7, Paqr8, Pard6g, Parpbp, Pars2, Parvb, Patz1, Pax5, Pax6, Pax7, Pax8, Pbdc1, Pbld2, Pcdh1,
Pcdh8, Pcdha6, Pcdhac1, Pcdhb5, Pcdhga6, Pcdhga9, Pcdhgb2, Pcgf2, Pcgf6, Pcnx2, Pcolce, Pcsk2, Pcsk2os2, Pcsk4, Pcsk6, Pcsk9, Pcyt1b, Pdcl2, Pde1b, Pde2a, Pde4d, Pdgfb, Pdgfc, Pdha1, Pdhx,
Pdk1, Pdk2, Pdk4, Pdp1, Pdss1, Pdyn, Pdzd2, Pdzd4, Pdzk1ip1, Pdzph1, Pecr, Pelp1, Penk, Pepf, Pex12, Pex39, Pfas, Pfdn6, Pfkfb3, Pfkl, Pfn4, Pgam1, Pgbd1, Phactr3, Phb1,
Phc1, Phf21a, Phf5a, Phf7, Phxr4, Pi16, Pidd1, Pigbos1, Pigg, Pigw, Pik3cd, Pim1, Pim3, Pinx1, Pip4k2b, Pipox, Pisd, Pisrt1, Pitpnc1, Piwil1, Piwil4, Pak1, Pknox2, Pla1a, Pla2g10,
Pla2g1b, Pla2g2c, Pla2g2e, Pla2g4e, Pla2g5, Pla2g6, Plaat3, Plac8, Platr26, Platr5, Platr7, Plaur, Plcb4, Plcxd1, Pld6, Plekha2, Plekha4, Plekhg5, Plekhg6, Plekhh1, Plekhm1, Plekhs1, Plk5, Pllp, Plpp1,
Plpp2, Plxdc1, Plxdc2, Plxna4, Plxnc1, Pm20d2, Pmepa1, Pnldc1, Pnlip, Pnma2, Pnma8a, Pno1, Pnoc, Pnp, Pnpla3, Podxl, Poglut2, Pold2, Pold3, Poldip2, Poli, Polr1a, Polr1b, Polr1e, Polr1f,
Polr1g, Polr1has, Polr2f, Polr2h, Polr3g, Polr3gl, Polr3h, Polr3k, Pop1, Porcn, Pou2f2, Pou2f3, Pou3f1, Pou3f3, Pou4f2, Pou5f1, Pou6f1, Ppan, Ppargc1b, Ppcs, Ppdpf, Ppfia3, Ppfibp2, Ppid, Ppif,
Ppifos, Ppil4, Ppip5k2, Ppm1j, Ppp1r13l, Ppp1r14a, Ppp1r1a, Ppp1r1b, Ppp1r2-ps7, Ppp1r26, Ppp1r9b, Ppp2r2d, Pramel4, Pramel7, Prcd, Prdm1, Prdm10, Prdm13, Prdm14, Prdm5, Prdx6b, Prelp, Prkcg, Prlr, Prmt3,
Prmt7, Prmt8, Proc, Prodh, Prodh2, Prok2, Prokr1, Prorp, Proser1, Prpf19, Prpf3, Prpf31, Prpf4, Prps2, Prr15l, Prr7, Prrg4, Prrx2, Prss1, Prss22, Prss29, Prss3, Prss41, Prss42, Prss44,
Prss46, Prss50, Psapl1, Psma8, Psmb10, Psmb11, Psmb8, Psmb9, Psmg2, Psmg4, Psors1c2, Psrc1, Ptcd3, Ptch1, Ptch2, Ptchd1, Pten, Ptgds, Ptges, Ptgs1, Ptk2b, Ptk7, Ptma, Ptn, Ptp4a3,
Ptpn7, Ptprcap, Ptprf, Ptprj, Ptprk, Ptprn, Ptpru, Ptprv, Ptrhd1, Pum3, Pus1, Pus3, Pus7, Pus7l, Pusl1, Pvt1, Pwp1, Pwp2, Pwwp2b, Pycard, Tns1, Pzp2, Qprt, Qser1, Qtgal, Qtrt2,
R74862, Rab11fip4, Rab17, Rab19, Rab27a, Rab34, Rab39a, Rab3d, Rab4a, Rabgap1l, Rabggta, Rabif, Rad1, Rad50, Rad51ap2, Rad52, Rad9b, Raet1a, Raet1b, Ralyl, Ramp2, Ramp3, Ranbp1, Rangrf, Rap1gap,
Rap1gapos, Rap2b, Rapgef3, Rapgef4, Rara, Rarg, Rasa4, Rasal1, Rasd2, Rasgrp1, Rasgrp2, Rasl10b, Rasl11a, Rasl2-9, Rassf10, Rassf2, Rassf3, Rassf9, Rbbp5, Rbck1, Rbfa, Rbis, Rbl2, Rbm27, Rbm33,
Rbm3os, Rbm43, Rbm47, Rbmxl2, RBMY1A1, Rbpms2, Dsc1, Rcbtb1, Rcc2, Rccd1, Rcn3, Rcor2, Rd3, Rdh16, Reep6, Reln, Rerg, Resp18, Rest, Rex2, Rfpl4b, Rfx2, Rfx4, Rfx7, Rhbdl2,
Rhbdl3, Rhbg, Rhcg, Rhd, Rhobtb2, Rhox10, Rhox3a, Rhox8, Rian, Ric8b, Rigi, Rimklb, Rims3, Rims4, Rinl, Riok2, Riox1, Riox2, Ripply1, Rita1, Rln3, Rmdn2, Rmnd1, Rmnd5b, Rmp24,
Rnase12, Rnaseh1, Rnd1, Rnf125, Rnf133, Rnf138, Rnf151, Rnf168, Rnf183, Rnf212, Rnf32, Snurf, Robo3, Robo4, RP23-330D3.5, RP23-382C19.4, RP23-64F17.3, Rpap2, Rpgrip1, Rpl10l, Rpl11, Rpl12, Rpl18a, Rpl24, Rpl37a,
Rpl39l, Rpl4, Rpl7, Rplp2, Rpp14, Rpp38, Rpp40, Rprm, Rps12, Rps2-ps5, Rps23rg1, Rps24, Rps24-ps2, Rps6kl1, Rpsa, Rptn, Rpusd2, Rpusd4, Rragb, Rrn3, Rrp12, Rrp15, Rrp1b, Rrp9, Rrs1,
Rsl1d1, Rsph1, Rsph14, Rsph4a, Rtf1, Rtkn, Rtl1, Rtn4ip1, Rtp3, Rtp4, Rtraf, Runx1t1, Ruvbl1, Ruvbl2, Rxfp1, Rxrg, Ryr1, Ryr3, S100a7l2, Cabp1, S1pr2, S1pr5, Sacs, Sall2, Sall3,
Sall4, Samd12, Samd9l, Sap30, Sardh, Sart3, Saxo1, Saysd1, Sbk1, Scamp4, Scarb2, Scarf1, Scg3, Scgb1c1, Scgb3a1, Scgn, Sclt1, Scn2b, Sco2, Sdad1, Sdhaf1, Sdr42e1, Tdh, Sec14l4, Secisbp2,
Sectm1b, Selenop, Sema3f, Sema4a, Sema5b, Sema6b, Senp3, Serpina1e, Serpinb1b, Serpinb9, Serpinb9b, Serpinb9e, Serpinb9g, Serping1, Setd4, Sez6, Sf3b3, Sfrp1, Sfrp4, Sfta2, Sp5, Sftpd, Sfxn1, Sfxn2, Sgca,
Sgo2b, Sgsm2, Sh2b2, Sh2b3, Sh2d1a, Sh2d5, Sh3bp2, Shank3, Shcbp1l, Shf, Shfl, Shisa6, Shisa7, Shld2, Shmt1, Shq1, SI, Siah1b, Sif1, SIGLEC5, Siglech, Sigmar1, Sik1, Sik2, Sin3a,
Sinhcaf, Sirt5, Sit1, Six1, Six4, Skil, Skor1, Slc10a1, Slc11a1, Slc12a4, Slc12a8, Slc13a4, Slc15a1, Slc16a3, Slc19a1, Slc1a3, Slc1a5, Slc1a6, Slc22a16, Slc22a28, Slc22a30, Slc22a8, Slc23a2, Slc25a12, Slc25a27,
Slc25a33, Slc25a35, Slc25a36, Slc25a42, Slc25a45, Slc27a1, Slc27a2, Slc28a1, Slc29a1, Slc29a2, Slc2a1, Slc2a5, Slc33a2, Slc35d3, Slc35f1, Slc35f2, Slc35f4, Slc37a1, Slc38a5, Slc39a10, Slc39a14, Slc39a8, Slc3a2, Slc43a1, Slc46a3,
Slc47a1, Slc4a5, Slc52a3, Slc5a11, Slc5a4a, Slc5a4b, Slc66a2, Slc67a1, Slc6a15, Slc6a16, Slc6a17, Slc6a7, Slc7a3, Slc7a7, Slc8a2, Slc9b2, Slco1b2, Slco4a1, Slfn10, Slfn9, Slitrk3, Slitrk5, Sltm, Slx4ip, Smarca1,
Smarcc1, Smarcd1, Smarcd3, Smc1b, Smcp, Smcr8, Smim33, Smpd3, Smpdl3b, Smtnl1, Smtnl2, Smyd5, Snai3, Snap25, Snapc3, Snapc5, Sned1, Snhg12, Snhg16, Snhg20, Snhg26, Snhg3, Snhg5, Snhg7, Snora62,
Snora69, Snord15a, Snord33, Snord35a, Snord35b, Snord3a, Snrnp48, Snrpd2, Snrpd3, Snrpg, Snta1, Sntb2, Snu13, Snx11, Snx20, Soat2, Socs2, Socs3, Socs7, Xdh, Sox1, Sox12, Sox13, Sox15, Sox17,
Sox18, Sox2, Sox2ot, Sox5, Sox8, Sp110, Sp140l2, Sp8, Spata13, Spata22, Spata24, Spata31, Spata45, Spats1, Spdyaos, Spdye4b, Spen, Spib, Spink1, Spire2, Spmip4, Spns3, Spred1, Spred3, Sprr2j-ps,
Spry4, Spsb1, Spta1, Spz1, Srbd1, Srek1, Srfbp1, Srl, Srm, Srms, Srpk1, Srrm3, Srsf10, Sspo, Ssr2, Sstr2, St6galnac6, St8sia3, Stambpl1, Stat4, Stat6, Stfa2, Stk10, Stk26, Stk32b,
Stk32c, Stmn1, Stmn2, Stmn3, Stoml1, Ston2, Stpg3, Stx3, Stxbp5l, Styk1, Styxl2, Suclg2, Sufu, Sulf1, Sult1c2, Sult2a2, Sult4a1, Sult5a1, Sult6b1, Supv3l1, Surf2, Susd2, Svet1, Swsap1, Syce3,
Syncrip, Syndig1l, Synj2, Synpo, Synpo2l, Syt10, Syt14, Syt3, Syt4, Syt9, Sytl1, Sytl3, T, Taf1a, Taf1c, Taf1d, Taf4b, Taf5l, Tafa4, Tal1, Tal2, Tanc2, Tango6, Targ1, Tars2,
Tbc1d1, Tbc1d16, Tbc1d32, Tbc1d9, Tbx4, Tcap, Tcea2, Tcea3, Tceal7, Tcerg1l, Tcf15, Tcf7, Tcim, Tcl1, Tcl1b4, Tcof1, TCRA-V8, Tcstv1a, Tcstv3, Tcstv5a, Tcstv6a, TCTE3, Tdpoz4, Tdpoz5, Tdpoz8,
Tdrd12, Tead3, Teddm3, Tefm, Tek, Tekt1, Telo2, Tenm4, Tesmin, Tet1, Tet2, Tex10, Tex21, Tex24, Tex54, Tfap4, Tfb1m, Tfe3, Tff3, Tfpi, Tfr2, Tfrc, Tgfbrap1, Tgm1, Tgm3,
Tgtp1, Thap6, Thbs3, Them5, Them6, Thnsl1, Thoc5, Thop1, Thra, Thsd1, Thtpa, Thumpd1, Thumpd2, Thy1, Tiam1, Tic1, Ticam2, Ticrr, Tigar, Tigd5, Timcc, Timm10, Timm8a1, Timm9, Timp1,
Timp4, Tinf2, Tiparp, Tkfc, Tkt, Tlcd1, Tle4, Tlk2, Tlr5, Tm4sf5, Tma16, Tmc3, Tmc5, Tmc6, Tmc8, Tmcc3, Tmed9, Tmeff1, Tmem100, Tmem120a, Tmem121, Tmem121b, Tmem125, Tmem130, Tmem145,
Tmem178b, Tmem179, Tmem198, Tmem205, Tmem220, Tmem229a, Tmem229b, Tmem238, Tmem245, Tmem273, Tmem35a, Tmem38b, Tmem39b, Tmem40, Tmem41a, Tmem45a, Tmem47, Tmem51os1, Tmem54, Tmem59l, Tmem69, Tmem74, Tmem79, Tmem86b, Tmem88,
Tmem91, Tmem97, Tmie, Tmprss11c, Tmprss11d, Tmprss12, Tmprss3, Tmprss5, Tmprss6, Tmt1a, Tmt1a3, Tmtc1, Tnfaip6, Tnfaip8l2, Tnfrsf17, Tnfrsf19, Tnfrsf1a, Tnfrsf1b, Tnfrsf22, Tnfrsf25, Tnfsf11, Tnfsf13os, Tnnc2, Tnni3, Tnnt2,
Tns2, Tns3, Tomm20l, Tomm34, Tomm5, Tomm70a, Top1mt, Topbp1, Topors, Tor1b, Tor3a, Tpbgl, Tpo, Tppp3, Traf3ip2, Traf4, Traf6, Trappc13, Trarg1, Trav3-3, Trav7-4, Trav7d-6, Trerf1, Trh, Trim13,
Trim16, Trim2, Trim25, Trim27, Trim30a, Trim36, Trim47, Trim52, Trim55, Trim63, Trim67, Trim7, Trim71, Trmo, Trmt1, Trmt10c, Trmt11, Trmt5, Trmt61a, Trmt9b, Trnt1, Trp53, Trp73, Trps1, Trub1,
Tsacc, Tsga8, Tsks, Tspan17, Tspan2os, Tspan4, Tspan5, Tspoap1, Tsr1, Tsr2, Tst, Tstd1, Tsx, Ttc24, Ttc27, Ttc32, Ttc39b, Ttf1, Ttf2, Ttll4, Ttll6, Ttll9, Ttn, Ttpa, Ttyh1,
Tuba4a, Tubb2b, Twf2, Twnk, Txlnb, Txlng, Txnl4a, Txnrd3, Tyro3, Tyw2, Tzmp1, U2surp, Ubash3a, Ube2dnl1, Ube2dnl2, Ube2g1, Ube2k, Ube4a, Ublcp1, Ubqln4, Ubr7, Ubtfl1, Ubxn10, Ubxn11, Ucma,
Ugt1a5, Ulbp3, Umod, Umps, Unc13a, Unc45b, Unkl, Uox, Upf3b, Upk2, Upk3b, Upk3bl, Uprt, Urah, Urb1, Uroc1, Usp10, Usp17lc, Usp44, Usp50, Usp51, Usp9y, Utf1, Utp14a, Utp15,
Utp20, Utp4, Utrn, V1RA3, V1RD2, Vangl2, Vash1, Vash2, Vcan, Vcpkmt, Vegfc, Vim, Vipr1, Vmn1r-ps103, Vmn1r53, Vmn1r227, Vmn1r239-ps, Vmn1r46, Vmn1r52, Vmn1r67, Vmn2r42, Vmn2r57, Vpreb3, Vps50, Vrtn,
Vsig2, Vsir, Vwa1, Vwa2, Vwa3b, Vwa7, Vwf, Wapl, Wdr12, Wdr3, Wdr31, Wdr35, Wdr38, Wdr43, Wdr46, Wdr47, Wdr55, Wdr73, Wdr74, Wdr75, Wdr86, Wdr89, Wdr93, Wfdc1, Wfdc15a,
Wfdc9, Wipf3, Wnt3, Wnt6, Wnt8b, Wsb2, Wscd1, Wscd2, Wt1, X99384, Xkr5, Xkr7, Xkr8, Xlr5a, Xpnpep3, Xpo4, Xrcc5, Yars2, Ybx3, Ydjc, Ythdc2, Ythdf2, Zbed3, Zbtb11os1, Zbtb12,
Zbtb34, Zbtb7a, Zbtb8a, Zc3h12a, Zc3h15, Zc3h4, Zc3h7b, Zcchc10, Zcchc13, Zcchc3, Zcchc4, Zcwpw1, Zdhhc1, Zdhhc15, Zdhhc21, Zeb2, Zfand1, Zfhx2, Zfp1006, Zfp1007, Zfp105, Zfp108, Zfp11, Zfp111, Zfp114,
Zfp13, Zfp146, Zfp184, Zfp2, Zfp207, Zfp219, Zfp235, Zfp239, Zfp263, Zfp266, Zfp273, Zfp280c, Zfp296, Zfp322a, Zfp35, Zfp352, Zfp353-ps, Zfp365, Zfp36l1, Zfp36l2, Zfp420, Zfp422-ps, Zfp423, Zfp428, Zfp445,
Zfp459, Zfp462, Zfp467, Zfp493, Zfp512b, Zfp518a, Zfp53, Zfp532, Zfp536, Zfp566, Zfp57, Zfp593, Zfp593os, Zfp607a, Zfp608, Zfp62, Zfp623, Zfp629, Zfp65, Zfp654, Zfp661, Zfp689, Zfp696, Zfp709, Zfp72,
Zfp729a, Zfp740, Zfp759, Zfp786, Zfp799, Zfp819, Zfp850, Zfp879, Zfp93, Zfp931, Zfp933, Zfp936, Zfp94, Zfp951, Zfp953, Zfp976, Zfp979, Zfp985, Zfta, Zic3, Zik1, Zkscan4, Zkscan8, Zmat4, Zmiz2,
Znf41-ps, Znhit1, Znrd2, Zp3, Zpbp2, Zranb2, Zscan10, Zscan12, Zscan18, Zscan20, Zswim5

Gene list: CDX2-19796622
Study: PMID:19796622
